ornithine decarboxylase activator activity
Mus musculus, Gene Ontology annotations

Binds to and increases ornithine decarboxylase activity.

Identifier: GO:0042978
Parent terms: is a enzyme activator activity; is a ornithine decarboxylase regulator activity
Aspect: molecular function
Evidence codes: IBA biological aspect of ancestor; IDA direct assay; IEA electronic annotation; IGI genetic interaction; ISO sequence orthology; ISS sequence or structural similarity

Genes annotated directly (3):
- Azin1 (antizyme inhibitor 1): enables, IGI with Oaz1 PMID:16916800; IGI with Oaz2 PMID:16916800; IGI with Oaz3 PMID:16916800; IGI with Odc1 PMID:16916800; 4 more
- Azin2 (antizyme inhibitor 2): enables, IGI with Oaz1 PMID:16916800; IGI with Oaz2 PMID:16916800; IGI with Oaz3 PMID:16916800; IGI with Odc1 PMID:16916800; 4 more
- Odc1 (ornithine decarboxylase, structural 1): enables, ISO
